microRNA set: negative regulation of telomerase RNA reverse transcriptase activity (GO:1905662)
Species: Mus musculus
Database: miEAA, GO Annotations indirect mature

microRNAs (3):
mmu-miR-129-5p, mmu-miR-590-3p, mmu-miR-709
